GO term: positive regulation of telomere maintenance via telomerase
Species: Bos taurus
Database: Gene Ontology annotations
Description: Any process that activates or increases the frequency, rate or extent of the addition of telomeric repeats by telomerase.
Identifier: GO:0032212
Synonyms: up regulation of telomere maintenance via telomerase activity; up-regulation of telomere maintenance via telomerase activity; upregulation of telomere maintenance via telomerase activity
Parent terms: is a regulation of telomere maintenance via telomerase; is a positive regulation of telomere maintenance via telomere lengthening; is a positive regulation of DNA biosynthetic process
Regulates: positively regulates telomere maintenance via telomerase
Aspect: biological process
Evidence codes: IEA electronic annotation

Genes annotated directly (3):
- POT1 (protection of telomeres 1): involved in, IEA
- PTGES3 (prostaglandin E synthase 3): involved in, IEA
- HNRNPA1 (heterogeneous nuclear ribonucleoprotein A1): involved in, IEA
